# GO0050671 positive regulation of lymphocyte proliferation

Organism: Homo sapiens
Source: miEAA, miRWalk GO mature

microRNAs (8):
- hsa-miR-26b-5p
- hsa-miR-155-5p
- hsa-miR-335-5p
- hsa-miR-130a-3p
- hsa-miR-203a-3p
- hsa-miR-320a-3p
- hsa-miR-302a-3p
- hsa-miR-206
